# PMC3729906 F1

Organism: Homo sapiens
Source: Enrichr library PFOCR Pathways 2023
Set type: genes read from a pathway figure of a published paper
Resource: https://pfocr.wikipathways.org/

Genes (15):
CD52, FOXP1, FYN, GATA1, ICOS, IMP3, ITK, JUNB, LCK, MAL, NFATC2, PLCG1, PWWP3A, SYK, UNK

Study: PMC3729906
